Synaptic term: modification of postsynaptic actin cytoskeleton
Species: Homo sapiens
Database: SynGO expert annotations, shown on human orthologs
Identifier: GO:0098885
Parent terms: under modification of postsynaptic structure
Child terms with annotated genes: regulation of modification of postsynaptic actin cytoskeleton (15)

Genes annotated directly (13):
- SPTB (spectrin beta, erythrocytic): (Intact tissue, Over-expression, Antibody, Confocal, Whole-cell patch clamp) PMID 21297961
- CABP1 (calcium binding protein 1): (Cultured neurons, Genetic transformation, RNAi / shRNA, Over-expression, Super resolution, Confocal, Field recordings, FRET) PMID 29478916
- ABI3 (ABI family member 3): (Cultured neurons, Non-neuronal tissue, RNAi / shRNA, Antibody, Over-expression, Confocal, Western blot, IP + WB/MSMS) PMID 22485184
- CTTN (cortactin): (Cultured neurons, RNAi / shRNA, Over-expression, Antibody, Confocal) PMID 14684878; (Cultured neurons, RNAi / shRNA, Over-expression, Confocal) PMID 14684878
- PFN1 (profilin 1): (Cultured neurons, RNAi / shRNA, Confocal, Fluorescence recovery after photobleaching, Whole-cell patch clamp) PMID 26951674
- WASF1 (WASP family member 1): (Intact tissue, Cultured neurons, Cell-free system, Genetic transformation, RNAi / shRNA, Over-expression, Confocal, IP + WB/MSMS) PMID 16862120
- WASF3 (WASP family member 3): (Cultured neurons, Non-neuronal tissue, Over-expression, Confocal) PMID 16190876
- CTNNA2 (catenin alpha 2): (Cultured neurons, Genetic transformation, Over-expression, Confocal) PMID 15034585
- DIXDC1 (DIX domain containing 1): (Cultured neurons, Genetic transformation, Over-expression, RNAi / shRNA, Confocal) PMID 27829159
- PFN2 (profilin 2): (Cultured neurons, RNAi / shRNA, Confocal, Fluorescence recovery after photobleaching, Whole-cell patch clamp) PMID 26951674
- ITPKA (inositol-trisphosphate 3-kinase A): (Intact tissue, Cultured neurons, Non-neuronal tissue, RNAi / shRNA, Over-expression, Antibody, Confocal, Field recordings, Western blot, IP + WB/MSMS) PMID 19890013
- CAP1 (cyclase associated actin cytoskeleton regulatory protein 1): (Cultured neurons, Genetic transformation, Confocal, IP + WB/MSMS, Super resolution) PMID 36264429
- CFL1 (cofilin 1): (Intact tissue, Antagonist / agonist, Whole-cell patch clamp) PMID 16025109

Further genes annotated to more specific terms (15):
- AMOT (angiomotin)
- BAIAP2 (BAR/IMD domain containing adaptor protein 2)
- CAP2 (cyclase associated actin cytoskeleton regulatory protein 2)
- CTTNBP2 (cortactin binding protein 2)
- CYFIP1 (cytoplasmic FMR1 interacting protein 1)
- DIP2A (DIP2 acetate--CoA ligase A)
- ITSN1 (intersectin 1)
- KALRN (kalirin RhoGEF kinase)
- LIMK1 (LIM domain kinase 1)
- MARCKS (myristoylated alanine rich protein kinase C substrate)
- MYH10 (myosin heavy chain 10)
- PRMT8 (protein arginine methyltransferase 8)
- PTK2 (protein tyrosine kinase 2)
- RHOA (ras homolog family member A)
- TIAM1 (TIAM Rac1 associated GEF 1)
